3-beta-hydroxysteroid 3-dehydrogenase (NADP+) activity
Schizosaccharomyces pombe, Gene Ontology annotations

Catalysis of the reaction: a 3-betahydroxyl sterol + NADP+ = a 3-oxosterol sterol + NADPH + H+.

Identifier: GO:0000253
Synonyms: 3-keto sterol reductase activity; 3-keto-steroid reductase activity
Parent terms: is a steroid dehydrogenase activity, acting on the CH-OH group of donors, NAD or NADP as acceptor
Aspect: molecular function
Evidence codes: IBA biological aspect of ancestor; IEA electronic annotation; ISS sequence or structural similarity

Genes annotated directly (1):
- erg27 (3-keto sterol reductase): enables, IEA; ISS; IBA
